Relations of Homo sapiens ABLIM2 in curated interaction databases, through Pathway Commons

ABLIM2 interacts with ABRA (BioGRID) [PMID 17194709]; ACTA1 (BioGRID) [PMID 17194709]; AFDN (BioGRID) [PMID 33961781]; AHNAK2 (BioGRID) [PMID 32296183]; ASXL2 (BioGRID) [PMID 33961781]; ATP6V0A1 (BioGRID) [PMID 32296183]; CHAT (IntAct) [PMID 32814053]; DMWD (IntAct) [PMID 32814053]; FGFR3 (IntAct) [PMID 32814053]; GFAP (IntAct) [PMID 32814053]; HNRNPL (BioGRID) [PMID 28611215]; JPH3 (IntAct) [PMID 32814053]; KAT6A (BioGRID) [PMID 33961781]; KDM1B (BioGRID) [PMID 33961781]; LIN7C (IntAct/BioGRID) [PMID 26186194, 28514442, 33961781]; LMNA (IntAct) [PMID 32814053]; MAPT (IntAct) [PMID 35063084]; MLIP (BioGRID) [PMID 26871637]; NF2 (IntAct) [PMID 32814053]; PANK2 (IntAct) [PMID 32814053]; SPRED1 (IntAct) [PMID 32814053]; SREBF2 (IntAct/BioGRID) [PMID 20936779]; TTN (IntAct/BioGRID) [PMID 23414517].